# CLOCORTOLONE

Organism: Homo sapiens
Source: DGIdb

Targets (5):
- NR3C1 (nuclear receptor subfamily 3 group C member 1): agonist; ChEMBL, TdgClinicalTrial
- PLA2G1B (phospholipase A2 group IB): TTD
- NFE2L2 (NFE2 like bZIP transcription factor 2): DTC
- ANXA1 (annexin A1): TEND
- AR (androgen receptor): DTC
